Organism: Homo sapiens
Source: Enrichr library Enrichr Users Contributed Lists 2020
Set type: gene lists contributed by users
Resource: https://maayanlab.cloud/Enrichr

Genes (24):
- ODF1 (outer dense fiber of sperm tails 1)
- PSTPIP1 (proline-serine-threonine phosphatase interacting protein 1)
- BAZ1A (bromodomain adjacent to zinc finger domain 1A)
- LMNTD1 (lamin tail domain containing 1)
- GRTP1 (growth hormone regulated TBC protein 1)
- IFFO2 (intermediate filament family orphan 2)
- KRT6B (keratin 6B)
- WDR73 (WD repeat domain 73)
- KRT6A (keratin 6A)
- KRT6C (keratin 6C)
- TXLNB (taxilin beta)
- NCS1 (neuronal calcium sensor 1)
- ARRDC4 (arrestin domain containing 4)
- RAB21 (RAB21, member RAS oncogene family)
- ATF3 (activating transcription factor 3)
- SNIP1 (Smad nuclear interacting protein 1)
- PFKM (phosphofructokinase, muscle)
- COL26A1 (collagen type XXVI alpha 1 chain)
- SYT9 (synaptotagmin 9)
- NDST3 (N-deacetylase and N-sulfotransferase 3)
- RCN2 (reticulocalbin 2)
- MLLT3 (MLLT3 super elongation complex subunit)
- BIN2 (bridging integrator 2)
- NDUFA8 (NADH:ubiquinone oxidoreductase subunit A8)

Gene set: cognitive
